Organism: Homo sapiens
Source: ChEA3 tissue library, pancreas
Content: genes co-expressed with the factor in samples of this tissue

Co-expressed genes (300):
RILPL1, FAM227A, CATSPERG, L3MBTL1, RRP7BP, C5AR2, LINC02210, SCAND2P, PDZD7, BTBD19, TRIM73, STARD9, DNASE1, ABCD4, MROH7, LMBR1L, PI4KAP2, CHFR, CLK3, VWA5B1, CFAP74, CICP27, ZBTB8B, STRC, HINFP,
ZNF785, ZNF26, RGS12, HEMK1, PIGL, GK5, TSLIG3C, CCDC180, ZNF891, ZNF154, ZNF665, ZNF8, C2orf92, ELMOD3, CTC-281F24.3, RP3-449O17.1, ZNF70, CHST12, ZNF713, ZNF383, TRPV3, CFLAR, RABL2A, ACSF3, ZNF506,
USHBP1, TRMT9B, IGHVII-30-43, UVSSA, MYO15A, SAG, ODF2L, RPS6KA5, CROCCP3, CATSPER2, DRAXIN, HERC2P9, IL12RB1, ZNF814, C4orf36, NANOG, ZNF385C, TMEM266, PRSS27, CORIN, RABL2B, ZNF445, GABPB2, CA5A, TCEANC2,
ZNF233, ZNF765, PABIR3, PROSER3, KCNMB1, FCAR, ZNF556, CTD-3088G3.8, TCF23, TSPAN10, MORN3, DNAH17, LASP1NB, WDR97, SRGAP3, CEP89, KIAA1328, PAPLN, NOPCHAP1, COLEC12, AC156455.2, ZNF611, CCDC122, CPAMD8, ADGRD2,
NADSYN1, RPAP2, PCDHGA6, SPN, FAM157A, DNAH1, SZT2, PCDHGA8, NIBAN3, GOLGA2P5, CDKL5, ZNF37BP, ZNF793, ALPK1, CIAO3, TBC1D8B, GOLGA6L4, WASH6P, EFHC1, N4BP2L2, ZBTB8A, BORCS8, KCTD19, CFAP97D1, POLR2J3,
CRYBB2P1, CSPG4P12, DACT3, GATAD1, RASEF, AC017081.1, AC017081.3, RP11-307A17.2, SLC25A29, FAM221A, BLOC1S6, TMEM105, DIP2A, METTL22, PEAK1, KPNA5, LRIG2, TMEM182, CHRNA7, ZBTB25, ZNF169, KCNG4, GSG1, GTF2IRD2, PDE4C,
ASTN2, ZNF431, OR7D2, MAPKAPK5, CSAD, CCL16, PCSK7, SLC13A4, C2orf81, CYP1A2, SLC35E3, SLC52A1, CCDC30, MIPOL1, ZC3H12D, CRX, TMEM212, AP4S1, ZNF224, RP11-111M22.2, ZNF500, MYCBPAP, ACOT11, PLEKHH1, KIF6,
LRRC57, NARF, PSPN, TNFRSF9, ALOX12P2, MYLK3, SLC51A, GSTM2, NSUN5P1, OPA3, ANKS3, GALNT16, ABCB9, SFXN5, RFTN2, SLC26A8, SCART1, ZNF587, ATP1A4, MAP3K12, AL354822.1, OPHN1, PRRT2, HLA-DQA1, MRPS17P1,
PCBD2, GGA1, SYT15, ASB3, SLC1A6, ZNF101, NRDE2, NBPF9, ADAMTSL3, GTF2IP20, SLC25A45, RP11-206L10.2, RNASE10, PLA2G4B, SLC9A4, PLEKHD1, KMT5C, POLR2J2, PINLYP, AC004813.1, RDH13, HAMP, FBXL20, GYG2P1, MORC4,
KCNK6, FAR2P1, TMEM45A, EHMT1, ADAM32, CABP4, TRIM41, CCDC200, PEX26, ZNF605, PDE6A, FBXL2, FAM231D, ASPA, MRI1, KDM4B, DNHD1, ARK2C, TTLL10, AC073065.3, SEPTIN7P2, FBXO15, DNAAF1, SULT1B1, INTU,
OBSCN, HELB, CROCCP2, LUC7L, WFDC1, SCLY, LA16C-431H6.6, CACNB4, ORAI2, NPFFR1, SFXN2, CCDC169, CYP4F8, CASP16P, DOCK6, SPATA17, SIGLEC10, AP1M1, SPATA33, STAC2, FBXW12, HYKK, TAF8, FRK, RAD51D,
CLUHP3, CBFA2T2, RP11-583F2.1, GFOD2, UBAP1L, EPB41L4A, ZNF471, PCDHA4, NFATC4, FAM228B, RP11-1023L17.2, CDK18, TMEM120B, DUSP18, MST1, ORC4, MRNIP, ZNF714, AF111168.1, AC004985.12, HLA-V, PPP5D1P, HTN1, SRGAP1, CFAP69

Transcription factor: HIF3A (hypoxia inducible factor 3 subunit alpha)
